Organism: Homo sapiens
Source: miEAA, miRTarBase mature

microRNAs (14):
- hsa-miR-1199-3p
- hsa-miR-188-5p
- hsa-miR-211-3p
- hsa-miR-26b-5p
- hsa-miR-3616-3p
- hsa-miR-3960
- hsa-miR-4467
- hsa-miR-4670-5p
- hsa-miR-500b-3p
- hsa-miR-503-5p
- hsa-miR-6072
- hsa-miR-6891-3p
- hsa-miR-7845-5p
- hsa-miR-8072

microRNA set: GREM2
